GO0060708 spongiotrophoblast differentiation
Homo sapiens, miEAA, miRWalk GO mature

microRNAs (11):
- hsa-miR-199a-5p
- hsa-miR-26a-5p
- hsa-miR-125a-5p
- hsa-miR-26b-5p
- hsa-miR-330-5p
- hsa-miR-223-3p
- hsa-miR-125b-5p
- hsa-miR-203a-3p
- hsa-miR-335-5p
- hsa-miR-346
- hsa-miR-30c-5p
